9,10-Epoxyoctadecenoic acid (HMDB04701)
Homo sapiens, Enrichr library HMDB Metabolites

Set type: enzymes and proteins linked to a metabolite
Resource: http://www.hmdb.ca/downloads

Genes (23):
- CYP19A1 (cytochrome P450 family 19 subfamily A member 1)
- CYP1A1 (cytochrome P450 family 1 subfamily A member 1)
- CYP1A2 (cytochrome P450 family 1 subfamily A member 2)
- CYP1B1 (cytochrome P450 family 1 subfamily B member 1)
- CYP2A13 (cytochrome P450 family 2 subfamily A member 13)
- CYP2A6 (cytochrome P450 family 2 subfamily A member 6)
- CYP2A7 (cytochrome P450 family 2 subfamily A member 7)
- CYP2B6 (cytochrome P450 family 2 subfamily B member 6)
- CYP2C19 (cytochrome P450 family 2 subfamily C member 19)
- CYP2C8 (cytochrome P450 family 2 subfamily C member 8)
- CYP2C9 (cytochrome P450 family 2 subfamily C member 9)
- CYP2D6 (cytochrome P450 family 2 subfamily D member 6 (gene/pseudogene))
- CYP2E1 (cytochrome P450 family 2 subfamily E member 1)
- CYP2F1 (cytochrome P450 family 2 subfamily F member 1)
- CYP2J2 (cytochrome P450 family 2 subfamily J member 2)
- CYP2S1 (cytochrome P450 family 2 subfamily S member 1)
- CYP3A4 (cytochrome P450 family 3 subfamily A member 4)
- CYP3A43 (cytochrome P450 family 3 subfamily A member 43)
- CYP3A5 (cytochrome P450 family 3 subfamily A member 5)
- CYP3A7 (cytochrome P450 family 3 subfamily A member 7)
- CYP4B1 (cytochrome P450 family 4 subfamily B member 1)
- CYP4X1 (cytochrome P450 family 4 subfamily X member 1)
- CYP4Z1 (cytochrome P450 family 4 subfamily Z member 1)
